# Pentose and glucuronate interconversions

Organism: Danio rerio
Source: FishEnrichr library KEGG 2019
Set type: genes taking part in a curated pathway

Genes (22):
ugp2b, gkup, sord, ugt1ab, akr1a1b, xylb, ugt2a2, ugdh, dhdh.2, dhdh.1, ugt1a1, cryl1, ugt2a1, dcxr, ugt5g1, akr1b1.2, rpe, crppa, gusb, kl, akr1a1a, ugp2a
